HOXA13 (homeobox A13)
Homo sapiens, ChEA3 tissue library, adipose

Content: genes co-expressed with the factor in samples of this tissue

Co-expressed genes (300):
HOXD13, RP11-692N5.2, RP11-3B12.4, WFDC10B, CDH20, IL6STP1, CHRNA6, CTBP2P4, CTD-2233C11.3, ITPKA, MICOS10P3, GSTT2B, APCDD1, NR2F1, VTN, HAND1, WFDC3, SLC12A8, RP11-435F13.2, MIMS3P, CCNA1, TOX2, RORB, ISL2, RP11-815J4.7,
MELTF, SPON2, SCGN, HOXA11, SEMA4B, TREML3P, PDPN, CTD-2410N18.5, COL9A2, SPATC1L, GCK, GDF1, EPOP, HAND2, CGREF1, CTD-2576F9.1, TMEM121, SLPI, CNN2P1, SLC39A2, C1QL1, NPW, PRLR, GPRC5B, RP11-174O3.1,
FAM43B, ELANE, TENT5B, CDC20P1, HOXC13, PDCD5P2, C2orf72, PRAC2, SMCO3, RP11-324J13.1, CBX2, PROK1, MATN2, TRABD2B, CPNE7, TNFRSF21, OXCT2P1, ESX1, GUCY2D, ELOVL2, GGT5, RPL23AP59, SNX5P1, HMGN1P35, FAM81A,
RP11-134K1.2, TRIM63, SLC45A1, SRRM3, CNTROB, METRN, F12, RPL5P23, DLL3, CHST1, AK8, LYPD6B, RP11-196G11.1, RP11-144L1.8, CDC20, GAL, ACOT7, MAGEE1, HOXD11, STMN3, AC097523.1, RP11-752P2.2, PRPF19, PLBD2, HNRNPLP1,
NEFH, RP11-389O22.5, ZNF296, CTD-3222D19.2, C1QTNF1, MDK, MAP7D2, ALOX15B, CFAP144P2, SLC45A3, TMA16P1, NR1H4, CACNG6, MT2A, HCG4, TRPA1, HPCAL1, RPS26P15, CENPH, HTR7, PLK1, RP11-805F19.4, FBLN2, BTF3P2, TH,
ENO1, SNRPEP2, CTC-232H10.1, AKR1B10, FBLL1, WDR45BP1, F10, SLC25A6P2, NRM, TUFMP1, PDLIM1, RP11-345J13.1, MEIOB, RMI2, SLC67A1, ALX4, SPMIP4, LPCAT1, CD1D, TSPAN9, PNMA6B, CFAP77, TCEAL3, RPL5P12, CDC25B,
HCN2, ERP44, DEPDC1B, RPL36AP15, KRT8P30, SHC3, CREB3L1, CDCA8, KLHL38, ZNF503, HNRNPA1P44, RP4-539M6.19, TGM2, RP11-778D9.4, PKMYT1, PRNP, SPMAP2L, MCIDAS, HNRNPA1P67, C9orf40, CSF1, EMD, TAF6, IL33R, RP11-561N12.5,
ROR2, ANO4, MCM7, RPL8P2, RPL29P7, SDK1, PHLDA2, SF3B4, KIF20A, RPSAP17, RP11-60C6.5, RHEBP2, RP11-34P1.2, AC013470.6, SACK1D, RNF145, CHRNB3, HPDL, PKM, ADAMTS7P1, KHSRP, PSAT1P1, SLBP, SYNGR3, HOXC11,
GAGE2A, GAGE12C, GAGE12D, MGAT5B, GNA12, PAGE1, THOC3, CNN3, TMEM59L, GAA, GAGE12F, GAGE12G, GAGE13, MAGEA6, MAGEC2, GANAB, VSIG10L, CST6, DAP, HNRNPA0, GAGE2E, RPL15P2, IGHVII-44-2, RP11-183G22.1, RP1-278E11.3,
GTF2IRD1, TK1, HSP90AB1, RTN4RL2, ACTBP9, GATA4, RNPS1, HSPB1P2, TTLL6, MAGEA12, DNTTIP1, MYPN, MAGEA3, PRTN3, CACNG7, TYRP1, TACC3, PRAME, SUMO3, CCNB2, CMTM8, CSAG1, CYP2S1, HOXD10, MAGEA1,
TUBB, RP11-114H23.3, SF3A2, NPBWR1, MAGEA11, MFGE8, HNRNPA1P12, ZNF311, MAGEA2B, TDRD9, EEF1B2P6, REEP4, DDR1, RIBC2, TNFSF11, CT45A10, FAM133A, SAPCD2, TEX19, CTD-2192J16.15, TIMELESS, TMEM109, CHST14, NDUFB10P1, TMEM221,
AC104532.2, CLMB, DNASE2, HAUS6P3, CLSTN1, UBE2C, PARP1, NCAPD2, DSCR4, EMILIN1, QSOX1, ETV4, KRT81, BP-2171C21.4, TPX2, PASD1, FTH1, CD44, BRME1, AC145212.1, SPANXD, KARS1P2, CLEC11A, LMNB1, RUMY3
